Exc L6 FEZF2 PROKR2, allen brain
Homo sapiens, Human Reference Atlas ASCT+B tables

Located in: Primary motor cortex
Organ: allen brain
References: Bakken, Trygve E et al. 2021. “Comparative Cellular Analysis of Motor Cortex in Human, Marmoset and Mouse.” Nature 598 (7879): 111–19. https://doi.org/10.1038/s41586-021-03465-8.; https://doi.org/10.1038/s41586-021-03465-8

Gene markers (2):
- LOC105371310 (uncharacterized LOC105371310)
- SLITRK6 (SLIT and NTRK like family member 6)
